bone marrow disease
Drosophila melanogaster, Alliance of Genome Resources disease annotations

A hematopoietic system disease that is located in the bone marrow.

Identifier: DOID:4961
Synonyms: bone marrow diseases; bone marrow disorder
Parent terms: is a hematopoietic system disease
Child terms with annotated genes: myelodysplastic/myeloproliferative neoplasm (12); polycythemia (24); Bone Marrow Neoplasms (211); Bone Marrow Failure Disorders (78)
Evidence codes: IEA electronic annotation

Associated genes (1):
- p53 (p53): marker via orthology, IEA based on TP53 (Hsa)

Further genes annotated to more specific terms (275):
ABCB7, Abl, abs, Acer, achi, Akt, Alas, Ance, Ance-2, Ance-3, Ance-4, Ance-5, aop, Arpc1, Asx, Atg7, Bhmt, btl, cact, Calr, caly, Cbl, Ccn, Cdc42, CG10226,
CG10286, CG10621, CG14543, CG14882, CG17633, CG18417, CG2100, CG2915, CG3108, CG32271, CG32379, CG3294, CG33158, CG33159, CG3556, CG4017, CG42264, CG4364, CG4408, CG4630, CG6418, CG6788, CG7059, CG7458, CG7560,
CG8539, CG8560, CG8562, CG8563, CG8726, CG9095, Cht10, Cht7, Cht9, Crk, csw, CycD, Cyp18a1, Cyp303a1, Cyp304a1, Cyp305a1, Cyp6a13, Cyp6a14, Cyp6a16, Cyp6a17, Cyp6a18, Cyp6a19, Cyp6a20, Cyp6a23, Cyp6a8,
Cyp6a9, Cyp6d2, Cyp6d4, Cyp6g1, Cyp6g2, Cyp6v1, Cyp6w1, Cyp9b1, Cyp9b2, Cyp9c1, Cyp9f2, Cyp9f3, Cyp9h1, dap, Dis3, DNAlig4, dos, dpn, E(z), E2f1, eIF6, Ercc1, Fancd2, FANCI, Fancl,
Fancm, Fdh, GATAd, Gbeta13F, glob1, Gpxl, Graf, grn, Grx5, GstT1, GstT2, GstT3, GstT4, ham, Hex-A, Hex-C, Hex-t2, HisT, Ho, hop, Hph, Hsc20, Hsc70-5, hth, htl,
Idgf1, Idgf2, Idgf3, Idgf4, Idgf5, Idgf6, Idh, Jheh1, Jheh2, Jheh3, Ku80, Lerp, LeuRS-m, Lnk, Mdr49, Mdr50, Mdr65, Med, mei-9, mei-P26, mr, MRP, mus302, mus312, Myb,
Myc, mys, N, nbs, Nct, nec, nej, Nf1, Nlp, nonA, nonA-l, Nop60B, Nph, Nup358, Orct, Pc, PIG-A, PIG-T, Plc21C, PolG1, PolZ2, pps, Prp8, Pus1, Pvr,
Ranbp21, RapGAP1, Ras85D, RasGAP1, RhoGAP1A, robo1, robo2, robo3, RpL11, RpL15, RpL18, RpL26, RpL27, RpL3, RpL35, RpL35A, RpL5, RpL8, RpS10a, RpS10b, RpS14a, RpS14b, RpS15Aa, RpS15Ab, RpS17,
RpS19a, RpS19b, RpS20, RpS24, RpS26, RpS27, RpS28-like, RpS28a, RpS28b, RpS29, RpS7, Rrp4, ry, salm, salr, Sbds, SC35, sens-2, SF2, Sf3b1, sima, SLC22A, Smr, Snmp1, Snmp2,
Snx16, Sod2, SPARC, sphe, spn-A, spn-B, spn-D, Spn27A, Spn28B, Spn28Da, Spn28Db, Spn28Dc, Spn28F, Spn31A, Spn38F, Spn42Da, Spn42Db, Spn42Dd, Spn42De, Spn43Aa, Spn43Ab, Spn43Ad, Spn47C, Spn53F, Spn55B,
Spn88Ea, Spn88Eb, spo, spok, sr, srp, Srp54, Srp54k, sta, Stat92E, Tet, tj, trx, Ts, TyrRS-m, ush, Usp1, Utx, Vhl, vis, XNP, Xpd, XRCC1, Xrcc2, ZnT63C
